Human betaherpesvirus 5 membrane protein US13 (gene: US13)
Homo sapiens, Enrichr library Virus-Host PPI P-HIPSTer 2020

Set type: human proteins that interact, or are predicted to interact, with a virus or viral protein
Resource: http://phipster.org/

Genes (11):
YWHAZ, YWHAQ, BRCA1, APP, YWHAH, YWHAE, YWHAG, GRB2, SFN, STAT3, SRC
